GO term: positive regulation of cytoplasmic translation
Species: Gallus gallus
Database: Gene Ontology annotations
Description: Any process that activates or increases the frequency, rate or extent of cytoplasmic translation.
Identifier: GO:2000767
Parent terms: is a positive regulation of translation; is a regulation of cytoplasmic translation
Regulates: positively regulates cytoplasmic translation
Aspect: biological process
Evidence codes: IBA biological aspect of ancestor; IEA electronic annotation; ISS sequence or structural similarity

Genes annotated directly (2):
- LIN28A (lin-28 homolog A): involved in, IEA; ISS
- CNBP (CCHC-type zinc finger nucleic acid binding protein): involved in, IBA

Genes annotated directly: involved in, IEA (8):
- HNRNPD (heterogeneous nuclear ribonucleoprotein D)
- DHX36 (DEAH-box helicase 36)
- IGF2BP1 (insulin like growth factor 2 mRNA binding protein 1)
- PAIP1 (poly(A) binding protein interacting protein 1)
- CSDE1 (cold shock domain containing E1)
- HNRNPU (heterogeneous nuclear ribonucleoprotein U)
- PKLR (pyruvate kinase, liver and RBC)
- YBX1 (Y-box binding protein 1)
